rectum cancer
Caenorhabditis elegans, Alliance of Genome Resources disease annotations

A colorectal cancer that is located in the rectum.

Identifier: DOID:1993
Synonyms: cancer of rectum; carcinoma of rectum; carcinoma of the rectum; malignant neoplasm of rectum; malignant rectal tumor; malignant rectum tumor
Parent terms: is a colorectal cancer
Child terms with annotated genes: Rectum Carcinoma (7)
Evidence codes: IEA electronic annotation

Associated genes (11):
- gpx-5 (Glutathione peroxidase): implicated via orthology, IEA based on GPX3 (Hsa)
- chd-3 (Chromodomain-helicase-DNA-binding protein 3 homolog): implicated via orthology, IEA based on CHD4 (Hsa)
- mre-11 (Double-strand break repair protein mre-11): implicated via orthology, IEA based on MRE11 (Hsa)
- pmk-1 (Mitogen-activated protein kinase pmk-1): implicated via orthology, IEA based on MAPK14 (Hsa)
- R02F2.1 (Cyclin-like domain-containing protein): marker via orthology, IEA based on CCNG2 (Hsa)
- cku-80 (ATP-dependent DNA helicase II subunit 2;Ku C-terminal domain-containing protein;Ku_PK_bind domain-containing protein): implicated via orthology, IEA based on XRCC5 (Hsa)
- cyp-44A1 (putative cytochrome P450 CYP44): implicated via orthology, IEA based on CYP24A1 (Hsa)
- let-418 (Protein let-418): implicated via orthology, IEA based on CHD4 (Hsa)
- gpx-4 (Glutathione peroxidase): implicated via orthology, IEA based on GPX3 (Hsa)
- pmk-2 (Mitogen-activated protein kinase pmk-2;mitogen-activated protein kinase): implicated via orthology, IEA based on MAPK14 (Hsa)
- gpx-3 (Glutathione peroxidase 3): implicated via orthology, IEA based on GPX3 (Hsa)

Further genes annotated to more specific terms (7):
aat-1, aat-2, aat-3, eef-2, jmjd-3.2, sta-1, utx-1
